Organism: Homo sapiens
Source: Harmonizome dataset TargetScan Predicted Nonconserved microRNA Targets
Set type: microRNA
Association: target gene-microRNA associations predicted using nonconserved miRNA seed sequences
Measurement: association by computational motif search

Genes (36):
- PLOD3 (procollagen-lysine,2-oxoglutarate 5-dioxygenase 3)
- CCDC106 (coiled-coil domain containing 106)
- ACSL3 (acyl-CoA synthetase long chain family member 3)
- CCDC9B (coiled-coil domain containing 9B)
- VPS37C (VPS37C subunit of ESCRT-I)
- LILRA6 (leukocyte immunoglobulin like receptor A6)
- PLD6 (phospholipase D family member 6)
- CCR7 (C-C motif chemokine receptor 7)
- TBX2 (T-box transcription factor 2)
- DNAJC5 (DnaJ heat shock protein family (Hsp40) member C5)
- FBXO31 (F-box protein 31)
- RHBDF2 (rhomboid 5 homolog 2)
- FBH1 (F-box DNA helicase 1)
- BAHCC1 (BAH domain and coiled-coil containing 1)
- LCE1A (late cornified envelope 1A)
- CARD10 (caspase recruitment domain family member 10)
- DIDO1 (death inducer-obliterator 1)
- PELI1 (pellino E3 ubiquitin protein ligase 1)
- C22orf23 (chromosome 22 open reading frame 23)
- BAIAP2 (BAR/IMD domain containing adaptor protein 2)
- EIF3B (eukaryotic translation initiation factor 3 subunit B)
- ARHGEF10 (Rho guanine nucleotide exchange factor 10)
- TPK1 (thiamin pyrophosphokinase 1)
- CHRNB2 (cholinergic receptor nicotinic beta 2 subunit)
- UHRF1 (ubiquitin like with PHD and ring finger domains 1)
- GATD1 (glutamine amidotransferase class 1 domain containing 1)
- TRIM15 (tripartite motif containing 15)
- GGCX (gamma-glutamyl carboxylase)
- IKBKB (inhibitor of nuclear factor kappa B kinase subunit beta)
- LDLR (low density lipoprotein receptor)
- ANKRD11 (ankyrin repeat domain 11)
- PRKAA1 (protein kinase AMP-activated catalytic subunit alpha 1)
- ARL4C (ARF like GTPase 4C)
- ADAMTSL1 (ADAMTS like 1)
- GLT1D1 (glycosyltransferase 1 domain containing 1)
- RGMA (repulsive guidance molecule BMP co-receptor a)

Gene set: hsa-miR-3186-3p
Link: http://www.targetscan.org/cgi-bin/targetscan/vert_70/targetscan.cgi?mirg=hsa-miR-3186-3p
